Organism: Homo sapiens
Source: Enrichr library lncHUB lncRNA Co-Expression
Set type: genes whose expression correlates most with the named gene across public RNA-seq samples
Resource: https://amp.pharm.mssm.edu/lnchub/

Genes (100):
MTMR10, GRAMD1C, TPCN1, TMEM129, MTFR1L, SPX, LYRM9, SLC2A11, INCA1, ABHD10, SIAE, NICN1, PJVK, PTGR2, ZNF862, RCBTB2, C17orf113, KAT8, FBXL17, TCTA, TMEM42, CCDC198, MSANTD2, KCNJ16, DPY19L2,
DMRT2, ZSCAN18, FXYD2, ANKS3, ECI1, ZBED11, DYNC2LI1, MTERF2, EZH1, ZNF135, CCDC148, ACACB, CAPS2, TEF, AKTIP, CRY2, FBXL9P, TRMT9B, BBS1, MPPE1, FAM13A, LIAT1, FHL1, ZMAT1, CLNK,
PCED1A, DGLUCY, ABHD14A, FXYD6-FXYD2, OGDHL, AQP7, MAGI1, MIEF2, KANSL1L, ZBED3, RAPGEF3, ZNF19, TK2, TMEM80, ZNF334, AUH, ISCU, POU3F3, ZBTB4, SCRN2, ANKMY2, KLHL36, BDH2, CFAP70, SLC25A23,
TMEM8B, SCIN, STK33, SIRT3, ENKD1, RIC3, ZNF844, ITM2B, LGR4, GTF2IRD2B, GATD1, SH2B1, GTF2IRD2, ZFP2, ACADL, NR3C2, KATNAL2, NDUFA5, GALNT17, PPARGC1A, ZNF596, LETMD1, JADE1, DMAC2L, COQ9

Gene list: LGR4-AS1
